cadmium ion transmembrane transport (GO:0070574)
Homo sapiens, miEAA, GO Annotations indirect mature

microRNAs (164):
hsa-miR-766-3p, hsa-miR-3689b-3p, hsa-miR-548t-3p, hsa-miR-6779-5p, hsa-miR-1537-3p, hsa-miR-10b-5p, hsa-miR-4736, hsa-miR-4655-5p, hsa-miR-374b-5p, hsa-miR-17-5p, hsa-miR-939-3p, hsa-miR-3927-3p, hsa-miR-93-5p, hsa-miR-450a-1-3p, hsa-let-7b-5p, hsa-miR-33b-5p, hsa-miR-4506, hsa-miR-339-5p, hsa-miR-615-3p, hsa-miR-4501, hsa-miR-451b, hsa-miR-6760-5p, hsa-miR-5694, hsa-miR-6889-5p, hsa-miR-508-5p,
hsa-miR-4458, hsa-miR-1908-3p, hsa-miR-5006-3p, hsa-miR-5692a, hsa-miR-887-5p, hsa-miR-4524b-3p, hsa-miR-6771-3p, hsa-miR-6825-5p, hsa-miR-3689c, hsa-miR-4793-3p, hsa-miR-3929, hsa-miR-6785-5p, hsa-miR-3122, hsa-miR-548h-3p, hsa-miR-6788-5p, hsa-let-7a-5p, hsa-miR-3191-5p, hsa-miR-4446-5p, hsa-miR-331-3p, hsa-miR-6849-3p, hsa-miR-582-5p, hsa-miR-16-5p, hsa-let-7g-5p, hsa-miR-661, hsa-miR-33a-5p,
hsa-miR-6129, hsa-miR-6744-5p, hsa-miR-5571-5p, hsa-miR-215-5p, hsa-miR-30b-3p, hsa-miR-7703, hsa-let-7i-5p, hsa-miR-3667-5p, hsa-miR-6860, hsa-miR-4725-5p, hsa-miR-5699-3p, hsa-miR-488-3p, hsa-miR-3614-5p, hsa-miR-6133, hsa-miR-4451, hsa-miR-6127, hsa-miR-6776-3p, hsa-miR-192-5p, hsa-let-7e-5p, hsa-miR-550a-3p, hsa-miR-6808-5p, hsa-miR-484, hsa-miR-1277-5p, hsa-miR-3611, hsa-miR-30c-2-3p,
hsa-miR-548z, hsa-miR-6780a-5p, hsa-miR-6512-3p, hsa-miR-7705, hsa-miR-548d-3p, hsa-miR-106a-5p, hsa-miR-6830-3p, hsa-miR-7160-5p, hsa-miR-6500-3p, hsa-miR-155-5p, hsa-miR-20a-5p, hsa-miR-6777-5p, hsa-miR-6893-5p, hsa-miR-196a-3p, hsa-miR-485-5p, hsa-miR-1285-3p, hsa-miR-6513-5p, hsa-miR-218-5p, hsa-miR-4421, hsa-miR-187-5p, hsa-miR-519c-3p, hsa-miR-101-3p, hsa-miR-548c-3p, hsa-miR-383-5p, hsa-miR-511-5p,
hsa-miR-548aa, hsa-miR-6130, hsa-miR-6853-5p, hsa-miR-423-3p, hsa-miR-4510, hsa-miR-655-5p, hsa-miR-4696, hsa-miR-3187-5p, hsa-miR-3133, hsa-miR-149-3p, hsa-miR-1827, hsa-miR-106b-5p, hsa-miR-6799-5p, hsa-miR-5189-5p, hsa-miR-3689a-3p, hsa-miR-4478, hsa-miR-4500, hsa-miR-519b-3p, hsa-let-7f-5p, hsa-miR-6501-3p, hsa-miR-3190-5p, hsa-let-7c-5p, hsa-miR-182-5p, hsa-miR-122-5p, hsa-miR-6883-5p,
hsa-miR-10a-5p, hsa-miR-20b-5p, hsa-miR-6884-5p, hsa-let-7d-5p, hsa-miR-6873-5p, hsa-miR-496, hsa-miR-98-5p, hsa-miR-193b-3p, hsa-miR-24-3p, hsa-miR-200c-5p, hsa-miR-203b-3p, hsa-miR-497-3p, hsa-miR-3926, hsa-miR-1199-3p, hsa-miR-1260b, hsa-miR-6728-3p, hsa-miR-6778-5p, hsa-miR-940, hsa-miR-1273h-5p, hsa-miR-548s, hsa-miR-526b-3p, hsa-miR-6831-5p, hsa-miR-7106-5p, hsa-miR-1233-5p, hsa-miR-548ap-3p,
hsa-miR-6720-5p, hsa-miR-4649-3p, hsa-miR-548bb-3p, hsa-miR-612, hsa-miR-186-5p, hsa-miR-30c-1-3p, hsa-miR-548ac, hsa-miR-519d-3p, hsa-miR-4728-5p, hsa-miR-888-5p, hsa-miR-665, hsa-miR-3913-5p, hsa-miR-519a-3p, hsa-miR-4755-5p
